DGIdb Drug Targets 2026
Organism: Homo sapiens
Source: Harmonizome
Sets of proteins targeted by drugs by data aggregation

C5 (AVACINCAPTAD PEGOL)
BIRC2, BIRC3, BIRC7, XIAP (XEVINAPANT)
ATM, PIK3CA (AZD0156)
ADRB3, EHMT2 (BOPINDOLOL)
ADAM10, ADAM17 (INCB7839)
PRL, BDNF, CYP3A4 (MONOAMINE OXIDASE INHIBITOR)
PCSK9, APOB, LDLR (INCLISIRAN)
ARAF, RAF1, NRAS, BRAF (EXARAFENIB)
BRAF, PIK3CA (NAB-PACLITAXEL)
ADRA2C, DRD1, MAPT, AR (DIHYDROERGOCRISTINE)
PLK2, PLK3, PLK1, BRD4, BRAF (BI-2536)
BDKRB1 (R-715)
AR (DEXAMETHASONE VALARATE)
CASP6 (AC-VEID-CHO)
ADCY1 (ST034307)
ROS1, ALK (ASP-3026)
STAT3 (LLL12)
AR (ALLANTOIN; An imidazolidine-2,4-dione that is 5-aminohydantoin in which a carbamoyl group is attached to the exocyclic nitrogen. (Chemical Entities of Biological Interest Ontology, CHEBI_15676))
APOE, APP (DONANEMAB)
AR (IODOCARB)
ARID1B, PARP2, TNKS, PARP1, IDH1 (PAMIPARIB)
HIF1A, ADRB2 (PROCATEROL HYDROCHLORIDE)
TH (TYROSINE)
GALR3, GALR1, GALR2 (C7; complement component 7. C7 is a component of the complement system. It participates in the formation of Membrane Attack Complex (MAC). People with C7 deficiency are prone to bacterial infection. [provided by RefSeq, Jul 2008] (NCBI Entrez Gene Database, 730))
CYP17A1, AR (GALETERONE)
ADRB1 (T-0509)
ESR1, NFE2L2, AR (STANOZOLOL)
AR (ANDARINE)
NR1H4, RXRA, PPARD, NFE2L2, AR (DIFENOCONAZOLE)
AVPR1A (SRX246)
